Organism: Homo sapiens
Source: Enrichr library Rummagene transcription factors
Set type: gene sets mined from supplementary tables of open-access papers
Resource: https://rummagene.com/

Genes (66):
- ABHD14B (abhydrolase domain containing 14B)
- ACVR2B (activin A receptor type 2B)
- ARNT2 (aryl hydrocarbon receptor nuclear translocator 2)
- ATCAY (ATCAY kinesin light chain interacting caytaxin)
- ATP2B4 (ATPase plasma membrane Ca2+ transporting 4)
- B4GALNT4 (beta-1,4-N-acetyl-galactosaminyltransferase 4)
- BCL11A (BCL11 transcription factor A)
- BEND5 (BEN domain containing 5)
- CAMSAP1 (calmodulin regulated spectrin associated protein 1)
- CD24 (CD24 molecule)
- CDH2 (cadherin 2)
- DCHS1 (dachsous cadherin-related 1)
- DDX52 (DExD-box helicase 52)
- DNAAF2 (dynein axonemal assembly factor 2)
- DPYSL2 (dihydropyrimidinase like 2)
- DPYSL4 (dihydropyrimidinase like 4)
- DPYSL5 (dihydropyrimidinase like 5)
- ELF4 (E74 like ETS transcription factor 4)
- EML3 (EMAP like 3)
- ENAH (ENAH actin regulator)
- GJC1 (gap junction protein gamma 1)
- GNG4 (G protein subunit gamma 4)
- GPT2 (glutamic--pyruvic transaminase 2)
- HIP1R (huntingtin interacting protein 1 related)
- HSPB1 (heat shock protein family B (small) member 1)
- IDH2 (isocitrate dehydrogenase (NADP(+)) 2)
- IGSF9 (immunoglobulin superfamily member 9)
- INA (internexin neuronal intermediate filament protein alpha)
- KBTBD11 (kelch repeat and BTB domain containing 11)
- KIF3C (kinesin family member 3C)
- LAMB2 (laminin subunit beta 2)
- MAP4K4 (mitogen-activated protein kinase kinase kinase kinase 4)
- MPST (mercaptopyruvate sulfurtransferase)
- MTMR4 (myotubularin related protein 4)
- MVB12B (multivesicular body subunit 12B)
- NDRG1 (N-myc downstream regulated 1)
- NEDD4 (NEDD4 E3 ubiquitin protein ligase)
- NEDD4L (NEDD4 like E3 ubiquitin protein ligase)
- NETO2 (neuropilin and tolloid like 2)
- NKAIN1 (sodium/potassium transporting ATPase interacting 1)
- NPTN (neuroplastin)
- NR3C1 (nuclear receptor subfamily 3 group C member 1)
- NREP (neuronal regeneration related protein)
- OCIAD2 (OCIA domain containing 2)
- PHF7 (PHD finger protein 7)
- PMEL (premelanosome protein)
- POGK (pogo transposable element derived with KRAB domain)
- PRKAG1 (protein kinase AMP-activated non-catalytic subunit gamma 1)
- PYGO1 (pygopus family PHD finger 1)
- SHC3 (SHC adaptor protein 3)
- SLC38A1 (solute carrier family 38 member 1)
- SLC44A3 (solute carrier family 44 member 3)
- SMARCA4 (SWI/SNF related BAF chromatin remodeling complex subunit ATPase 4)
- TACC2 (transforming acidic coiled-coil containing protein 2)
- TMEM132A (transmembrane protein 132A)
- TPCN1 (two pore segment channel 1)
- TTC39C (tetratricopeptide repeat domain 39C)
- TTF1 (transcription termination factor 1)
- UBTD2 (ubiquitin domain containing 2)
- USP3 (ubiquitin specific peptidase 3)
- USP49 (ubiquitin specific peptidase 49)
- YWHAQ (tyrosine 3-monooxygenase/tryptophan 5-monooxygenase activation protein theta)
- ZBED4 (zinc finger BED-type containing 4)
- ZNF48 (zinc finger protein 48)
- ZNF697 (zinc finger protein 697)
- ZNRF1 (zinc and ring finger 1)

Set: PMC9992472-41467 2023 36735 MOESM6 ESM.xlsx-Late SOX11 Gene signature-Unnamed 1 SOX11
Study: PMC9992472
